# regulation of ureteric bud formation

Organism: Rattus norvegicus
Source: Gene Ontology annotations
Aspect: biological process
Evidence codes: IDA direct assay

Any process that modulates the developmental process pertaining to the initial formation of the ureteric bud from the Wolffian duct.

Genes annotated directly (1):
- Gdnf (glial cell derived neurotrophic factor): involved in, IDA PMID:19112489

Further genes annotated to more specific terms (3):
Gata3, Six4, Six1

Identifier: GO:0072106
Parent terms: is a regulation of mesonephros development; is a regulation of epithelial tube formation; is a regulation of animal organ morphogenesis
Regulates: regulates ureteric bud formation
Child terms with annotated genes: positive regulation of ureteric bud formation (4)
